Organism: Homo sapiens
Source: MSigDB 2026.2.Hs, GO biological process

Members (17):
DKK1, POU5F1, MESP1, ROBO1, SIX1, BMP2, ROBO2, C12orf43, GATA5, SOX8, WNT1, SALL1, SOX9, FZD5, HIPK2, HIPK1, BMP4

Gene list: GOBP_DEVELOPMENTAL_INDUCTION
developmental induction
Exact source: GO:0031128
